Set: CL11
Species: Homo sapiens
Database: Harmonizome dataset CCLE Cell Line Gene Mutation Profiles
Description: Human lung adenocarcinoma cell line. (BRENDA Tissue and Enzyme Source Ontology, BTO_0003341)
Set type: cell line
Association: gene-cell line associations by mutation of gene in cell line
Measurement: gene mutation by hybrid capture sequencing

Genes (73):
STK31 TFG CNTN6 VEGFC MAML3 PRKG1 NCAM1 PRKD1 RECQL4 TEC MAP3K11 COQ8A HNF1A GRIA3 FUS NR1H2 SPEN APC KRAS ILK ADAMTS20 GNAS FBXW7 PASK ETV5
MAP3K1 EP300 NR3C1 HEPH KLK7 FLI1 TAOK3 ADGRG4 ITGA7 TTN PRKDC MAP3K14 SMAD2 PTPRC EPHB6 IGF1R FMN2 TP63 SMAD3 ITPR2 RPS6KL1 ETV1 TNFRSF10B ALPK2 CHD8
GUCY2C EPHB1 SNX19 ALS2 DYRK4 PIK3C2G AKAP9 TRIM33 ADAM22 CLTCL1 EPHA6 TIAM1 CHD1 SCRIB AKAP12 TIE1 PAX3 ADAM28 TP53 NEK3 TOP2B FLCN FGFR3
